# aconitate hydratase activity

Organism: Dictyostelium discoideum
Source: Gene Ontology annotations
Aspect: molecular function
Evidence codes: IBA biological aspect of ancestor; IEA electronic annotation; ISS sequence or structural similarity

Catalysis of the reaction: citrate = isocitrate. The reaction occurs in two steps: (1) citrate = cis-aconitate + H2O, (2) cis-aconitate + H2O = isocitrate. This reaction is the interconversion of citrate and isocitrate via the labile, enzyme-bound intermediate cis-aconitate. Water is removed from one part of the citrate molecule and added back to a different atom to form isocitrate.

Genes annotated directly (2):
- aco2 (aconitase, mitochondrial): enables, IEA; IBA
- aco1 (aconitate hydratase): enables, IEA; ISS; IBA

Identifier: GO:0003994
Synonyms: aconitase activity
Parent terms: is a hydro-lyase activity
